# Schwann cells, Muscle

Organism: Mus musculus
Source: singleCellBase
Tissue: Muscle

Markers, PMID 32160558 (1):
Mpz

Papers: Single-Cell Analysis of the Muscle Stem Cell Hierarchy Identifies Heterotypic Communication Signals Involved in Skeletal Muscle Regeneration
